intermediate stratum of r9Tr
Mus musculus, Enrichr library Allen Brain Atlas

Set type: genes expressed above or below the brain average in a brain structure
Resource: http://www.brain-map.org/

Up-regulated or higher (301):
Zfp1, Angptl6, Slc15a5, Fktn, Prss42, Mettl15, Crispld2, Cltb, Ghsr, Vsx2, Nfam1, Gne, Mreg, Tcp11l1, Dtd1, Tlr5, LOC100505478, C5ORF28, Papln, Cth, Xkr9, Cln8, Rin2, Klhl24, Pikfyve,
Slc27a2, Plxnb3, Srpk3, Eppk1, Tcea3, Klf1, Lig1, Cdca4, Cd46, Cdkl4, Ncoa7, Myc, Acbd3, Gbp6, Pigt, Hoxc6, Szt2, Hmgcll1, C16ORF58, Rsad2, Atg14, Arid3a, Wee2, Zmpste24, Mtor,
Nxnl2, Helt, Taf5, Rnf168, Nod2, Zbtb40, Taar9, Tigd4, Dipk1a, Lrsam1, Veph1, Trip4, Hmgxb3, Stk31, Cr1l, Hoxc4, Hoxb6, Bicdl1, Cysltr1, Eif3f, Hoxa2, Crppa, Acad9, Tyw2, Depdc7,
Cidec, Pigx, Glt1d1, Lats1, Mpz, Nod1, Kcnj8, Sit1, Aanat, Dynlt2b, Ly75, Folr2, Or51s1, Myb, Tyms, Eif5, Tcerg1l, Lsm1, Bag2, Slc4a8, Adam9, Bpifa3, Mmrn2, Il21r, Kcna7,
Znhit1, Xpnpep2, Ubxn7, Vdac3, Trim72, Tsc22d4, Rbms1, Blmh, Capn3, Mvd, Adam32, Oxt, Slc11a2, Rrm1, Mrm3, P2rx3, Lmln, C8ORF59, Kbtbd3, Plekhn1, Pak4, Kdm5d, Scarb1, Gfus, Snx19,
Ankrd60, Bhmt2, Chrnb1, Ywhaz, Ano4, Ostc, Msh2, Slc39a6, Pdzk1, Nynrin, Lrriq4, Slco1c1, Srprb, Armcx5, Nt5dc1, Lcn10, Wnt4, Tprkb, Dnmt3a, Unc93a, C1ql4, Stat2, Pik3cg, Glb1l3, Flt1,
Tulp4, Frem2, Or51i2, Itgb1bp2, Usp5, Pnck, Rgs10, Mbl2, Zfp654, St8sia4, Ing1, Bex3, Hoxb5, Nfe2l2, Wnt1, Arpc1b, Prkd1, Galnt12, Slc38a2, Sat2, Ghrh, Ephx3, Vrtn, Tnfsf14, Ctf1, Thtpa,
Phkg1, Mrpl10, Hoxb2, H3c8, Fbxo27, Map4k5, Asb5, Abcc2, Sh2d4a, Eif4b, Nkiras2, Atic, Adamdec1, Wnt3, Mpp1, Fbxo46, Zbtb1, Nat1, ZNF519, Rpap1, Prss21, Pax9, Cyp26b1, Edem1, Pax7,
Kcna10, Prkar2a, Zbtb7c, G0s2, LOC101928991, Dnai2, Prrx2, Lvrn, Gpr157, Scamp3, Pigz, Nmral1, Gpx5, E4f1, C16ORF62, Mc2r, Aqp9, Lsp1, Ptprm, Kat5, ZNF707, Msgn1, Ly6g6c, C12ORF60, Ptgr1,
Wnt2b, Itga10, Art5, Lipe, Zfp618, Pam16, Ggn, Synrg, Fads3, Olfm4, SERPINA3, Rgsl1, Angptl2, Hao1, Il21, Phox2a, Pigb, Mrpl19, Hs3st1, Sema4a, CMTM2, Mospd3, ZNF502, Slc6a16, Stox1,
Dcp2, Kank1, Mlxipl, Slbp, Gsdmd, Lman2, Lzic, Hlx, Nudt15, F11, Kat2b, Ubd, Uncx, Gnat3, Eaf1, Tubb4a, Spata9, Kazald1, Adamts14, Krt73, Nr1d1, Fgf20, Slc5a6, Xkr8, Rara,
Stil, Adcy10, Pkd1l3, Dcaf15, Tbc1d5, Stard9, C7ORF31, Pnpla6, Palb2, Kcnj1, Rnd2, Asb6, Gemin5, Gja3, Rab32, Pms1, Tti2, Sdr16c5, Lpin1, Mcc, Foxd2, T, Asb11, Zfp24, Crlf2

Down-regulated or lower (300):
Acad8, Acyp1, Adam29, Adnp2, Agxt, Alas1, Aldh18a1, Aldh3a2, Aldh6a1, Alkbh7, Ankrd23, Anpep, Api5, Apip, Apold1, Araf, Arfgap3, Armc1, Atad1, Atf7ip, Atg13, Aup1, Batf3, Bbs9, Bnip2,
Brox, C11ORF30, C11ORF84, C17ORF98, C19ORF45, C19ORF70, C1ORF112, C1ORF54, C2ORF72, C5ORF30, C6ORF201, C7ORF25, Ca13, Cabp5, Casp7, Catsperg2, Ccdc125, Ccdc28a, Ccng1, Ccnj, Ccnl2, Cd53, Cdc42ep2, Cdca3, Cdk5,
Ces4a, Cfb, Cfi, Chac2, Chchd6, Clca1, Cldn10, Clps, Cnot6l, Col22a1, Commd3, Cstf3, Cul7, Cwf19l1, Cybb, CYP3A5, Dars2, Dcaf12, Dcaf13, Dctpp1, Ddb2, Dera, Dgka, Dgkg, Dhrs7b,
Dhx8, Dlg5, Dnajc4, Dolpp1, Dscam, Ebp, Ect2, Edn2, Eef1g, Efcab5, Egfl7, Elmo2, Enox1, Epcam, Epm2aip1, Exosc10, Exosc7, F3, FAHD2B, Fam180a, Fam20b, Farp2, Fblim1, Fcgr2b, Fermt1,
Fermt2, Fkbp1a, Flad1, Flcn, Fmo1, Gapvd1, Gast, Galt, Gkn1, Glb1l2, Gpr33, Gpx8, Hacl2, Hbs1l, Hgfac, Hsd17b10, Ift38, Il4, Il9r, Ilk, Inha, Inmt, Ints4, Itm2b, Jph2,
Kansl1, Kcnu1, Kdm3a, KIAA1324, KIAA1598, Klf15, Klhdc4, Kmt5b, Kras, Large2, Lbh, Lect2, Lipn, Llgl2, Lpo, Lrrc3b, Lrrc42, Lrrk2, Lxn, Ly6g5b, Lyl1, Lysmd4, Macroh2a1, Mamdc2, Marveld3,
Matn4, Mau2, Mcfd2, Mcrip1, Mdfi, Megf6, Mesp1, Mettl8, Mgst1, Mis12, Mmp8, Mrps16, Mtif2, Mtmr10, Mycbpap, Myl6b, Nab1, Nadsyn1, Naga, Nagpa, Nars2, Nck2, Ndufb11, Necap2, Nedd8,
Neurl3, Nipal2, Nme7, Nono, Nox4, Npepps, Tec, Nudc, Nupr1, Or52i2, Otud4, P3h3, Pa2g4, Pank3, Papss2, Parvg, Pdx1, Pdzd4, Pex7, Phf23, Pigyl, Pkm, Plekhg6, Plod2, Plpp5,
Polr3f, Pop1, Pprc1, Prdm9, Prkrip1, Ptges2, Ptk2, Ptprn2, Rag2, Rars2, Rcn3, Reep3, Rfesd, Rilpl2, Ripk2, Rln1, Rnase1, Rpgr, Rpl11, Rpl22, Rps21, Rsbn1, Rtl6, Samd5, Sdccag8,
Sdhc, Sell, Senp6, SERPINA1, Serpinc1, Setx, Wbp4, Slc16a13, Slc25a42, Slc26a11, Slc30a8, Slc38a10, Slc66a2, Slc6a19, Smc1b, Snrnp25, Snrnp35, Snrnp70, Spam1, Spata2, Spats2, Spcs1, Srpx2, Ssr3, St18,
St3gal4, Stat6, Stk16, Sulf2, Sult1c2, Suz12, Syde2, Sytl4, Tafa3, Tapbpl, Tbc1d13, Tbc1d20, Tcp11l2, Tecpr1, Tmbim6, Tmed7, Tmem119, Tmem129, Tmem154, Tmem164, Tmem17, Tmem200a, Tpsg1, Tram1, Trim17,
Trim55, Trp53rkb, Ttc8, Txndc2, Ube2h, Ube2t, Ucp2, Uhrf1, Utp23, Vps45, Vps52, Vti1b, Wdr83, Wipf1, Zbtb8a, Zc3h10, Zcchc9, Zfand6, Zfp280d, Zfp346, Zfp551, ZNF334, ZNF397, ZNF644, ZNF7
